Organism: Homo sapiens
Source: Harmonizome dataset CCLE Cell Line Gene Mutation Profiles
Set type: cell line
Association: gene-cell line associations by mutation of gene in cell line
Measurement: gene mutation by hybrid capture sequencing

Genes (67):
TEC ALPK1 ADGRG4 PIK3C2G RAD51B HSP90B1 RECQL4 TP63 AURKA MAPKAPK3 CNTN6 KLK7 ADAM28 GUCY2C TSC2 NLRP3 NEK3 PAX3 NCAM1 RPS6KL1 EPHA6 CREB3L2 CDC42BPA PRKDC ADAMTS20
TBCK MAP3K14 ACACA AKAP9 FGF4 TRIM33 ITGA7 PRKCZ FN1 ADAMTS2 FGFR3 NPR1 PICALM IRAK1 MUSK WNK4 TRIM42 BRAF MAML3 NR1H2 MSH3 MAPKBP1 CDX2 TTN GRIA3
RIPK2 LAMA1 ILK HNF1A EP300 KAT6B ETV1 MAP3K1 CLTCL1 AURKC AAK1 CXCR4 MYH1 VEGFC TRPS1 C1QTNF12 RGS22

Set: SIGM5
disease: leukemia, acute monocytic (Cell Line Ontology, CLO_0009016)
